# ITGA11

Organism: Homo sapiens
Source: miEAA, miRTarBase mature

microRNAs (31):
- hsa-miR-1321
- hsa-miR-135b-3p
- hsa-miR-149-3p
- hsa-miR-1827
- hsa-miR-2278
- hsa-miR-2682-5p
- hsa-miR-29a-3p
- hsa-miR-3162-5p
- hsa-miR-34a-5p
- hsa-miR-34b-5p
- hsa-miR-34c-5p
- hsa-miR-3612
- hsa-miR-4302
- hsa-miR-449a
- hsa-miR-449b-5p
- hsa-miR-449c-5p
- hsa-miR-4728-5p
- hsa-miR-4739
- hsa-miR-4756-5p
- hsa-miR-574-5p
- hsa-miR-6499-3p
- hsa-miR-650
- hsa-miR-6732-5p
- hsa-miR-6752-5p
- hsa-miR-6757-5p
- hsa-miR-6760-5p
- hsa-miR-6785-5p
- hsa-miR-6842-5p
- hsa-miR-6867-5p
- hsa-miR-6883-5p
- hsa-miR-7110-5p
